GO term: pigment cell differentiation
Species: Gallus gallus
Database: Gene Ontology annotations
Description: The process in which a relatively unspecialized cell acquires the specialized features of a pigmented cell, such as a melanocyte.
Identifier: GO:0050931
Synonyms: chromatophore differentiation; pigmented cell differentiation
Parent terms: is a cell differentiation; part of developmental pigmentation
Child terms with annotated genes: melanocyte differentiation (8); pigment granule maturation (10); pigment cell development (2)
Aspect: biological process
Evidence codes: IEA electronic annotation

Genes annotated directly (1):
- CD63 (CD63 molecule): involved in, IEA

Further genes annotated to more specific terms (18):
- A0A8V0ZP65
- ADAMTS20 (ADAM metallopeptidase with thrombospondin type 1 motif 20)
- ADAMTS9 (ADAM metallopeptidase with thrombospondin type 1 motif 9)
- ANKRD27 (ankyrin repeat domain 27)
- AP1G1 (adaptor related protein complex 1 gamma 1 subunit)
- AP1M1 (adaptor related protein complex 1 mu 1 subunit)
- AP3D1 (adaptor related protein complex 3 delta 1 subunit)
- BLOC1S5 (biogenesis of lysosomal organelles complex 1 subunit 5)
- BLOC1S6 (biogenesis of lysosomal organelles complex 1 subunit 6)
- ENPP1 (ectonucleotide pyrophosphatase/phosphodiesterase 1)
- KIT (KIT proto-oncogene, receptor tyrosine kinase)
- LOC419080 (olfactory receptor 51G2-like)
- MITF (melanocyte inducing transcription factor)
- MREG (melanoregulin)
- OCA2 (OCA2 melanosomal transmembrane protein)
- RAB32 (RAB32, member RAS oncogene family)
- RAB38 (RAB38, member RAS oncogene family)
- TYRP1 (tyrosinase related protein 1)
